# alprazolam

Organism: Homo sapiens
Source: DSigDB
Evidence: ChEMBL activity

Targets (7):
- BRD2 (bromodomain containing 2)
- BRD3 (bromodomain containing 3)
- BRD4 (bromodomain containing 4)
- BRDT (bromodomain testis associated)
- CREBBP (CREB binding lysine acetyltransferase)
- HPGD (15-hydroxyprostaglandin dehydrogenase): Potency 15848.9 nM
- PBRM1 (polybromo 1)
